hereditary folate malabsorption
Saccharomyces cerevisiae S288C, Alliance of Genome Resources disease annotations

A vitamin metabolic disorder characterized by impaired intestinal folate absorption and impaired transport of folate into the central nervous system resulting in megaloblastic anemia, diarrhea, immune deficiency, infections, and neurologic deficits that has material basis in homozygous or compound heterozygous mutation in the SLC46A1 gene on chromosome 17q11.2.

Identifier: DOID:0111678
Synonyms: congenital defect of folate absorption; congenital folate malabsorption; folic acid transport defect; SLC46A1-RELATED CONDITION
Parent terms: is a vitamin metabolic disorder; is a autosomal recessive disease; is a folic acid deficiency anemia; is a Malabsorption Syndromes
Evidence codes: IEA electronic annotation

Associated genes (1):
- YJL163C (uncharacterized protein): implicated via orthology, IEA based on SLC46A1 (Hsa)
